Organism: Homo sapiens
Source: Enrichr library Rummagene signatures
Set type: gene sets mined from supplementary tables of open-access papers
Resource: https://rummagene.com/

Labelled up (1655):
AACS, AASS, ABAT, ABCB10, ABHD12, ABHD14A, ABHD15, ABHD17C, ABHD6, ABI3, ABTB3, ACAA1, ACADS, ACADSB, ACAN, ACAP1, ACAT1, ACAT2, ACOT7, ACOT8, ACOT9, ACOX3, ACP2, ACP5, ACP6,
ACSF2, ACSS2, ACTL10, ACTN1, ACTR1B, ACVR2B, ADA, ADAM15, ADAM22, ADAM8, ADAP1, ADCK1, ADCK5, ADCY9, ADD2, ADGRE1, ADI1, ADORA2A, ADPRH, ADRB2, AFF2, AFF3, AFMID, AGAP1, AGFG2,
AGO1, AGPAT2, AGTRAP, AHCY, AHCYL2, AHDC1, AIFM1, AIM2, AIMP2, AJM1, AK3, AKIP1, AKR1B1, AKR7A2, AKR7A3, AKR7L, ALAD, ALDH1B1, ALDH3A2, ALDH5A1, ALG1, ALG1L2, ALPK1, ALPK2, AMACR,
AMDHD1, AMER1, AMIGO1, AMOT, AMPD2, AMPD3, ANKRD13B, ANKRD22, ANKRD33B, ANKRD34A, ANKRD46, ANO10, ANO6, ANTKMT, ANXA6, AOAH, AP1AR, AP1S1, APOBEC3B, APOBEC3D, APOBEC3F, APOBEC3G, APOBEC3H, APOL1, APOL2,
APOL3, APOL4, APOLD1, APOO, APPL1, APRT, ARFIP1, ARHGAP11A, ARHGAP23, ARHGEF9, ARL15, ARL2, ARL3, ARL4D, ARL6, ARL6IP5, ARMC9, ARRB1, ARSB, ASAH1, ASB2, ASF1B, ASIC1, ASL, ASRGL1,
ATG10, ATG4C, ATG9B, ATL1, ATOSB, ATOX1, ATP10A, ATP10D, ATP23, ATP5IF1, ATP5PF, ATP6V1A, ATP7B, ATP8A2, ATP8B4, ATP9A, AUH, AURKA, B3GNT9, B4GALT6, BAD, BATF, BATF3, BBS12, BBS9,
BCAT2, BCKDHA, BCKDHB, BCL11B, BCL2L1, BCL2L11, BCL2L14, BCR, BDH1, BDH2, BIVM, BLVRA, BMAL2, BMF, BMPR1A, BNIP3L, BOLA1, BOLA3, BORCS6, BPHL, BRCC3, BRD3, BRI3BP, BRIP1, BSCL2,
BST2, BTBD8, BUB1B, CA11, CACYBP, CALCOCO1, CALD1, CALHM2, CAMK1, CAMK2D, CAMK2G, CAMKMT, CAPN1, CAPN12, CAPNS1, CARD19, CARMIL1, CARMIL3, CASKIN2, CASP1, CAT, CBLN3, CBR4, CBX8, CC2D1A,
CCDC102A, CCDC107, CCDC134, CCDC136, CCDC141, CCDC24, CCDC28A, CCDC34, CCDC50, CCDC51, CCDC69, CCL5, CCL7, CCNB1, CCND3, CCNE1, CCNE2, CCR1, CCR2, CCR5, CCR6, CD109, CD2, CD200R1, CD200R1L,
CD226, CD27, CD274, CD276, CD300A, CD320, CD3G, CD4, CD47, CD52, CD63, CD68, CD7, CD82, CD99L2, CDC20, CDC42EP4, CDCA5, CDCA7, CDCA7L, CDHR3, CDIN1, CDIPT, CDK19, CDK2AP2,
CDKN1C, CDKN2C, CDT1, CEACAM1, CEACAM21, CEACAM5, CEACAM6, CEACAM7, CEBPA, CENPM, CENPP, CENPU, CEP128, CEP55, CEP57L1, CEP68, CEP97, CERS4, CETN2, CETN3, CFDP1, CFL2, CGN, CHCHD4, CHCHD6,
CHN1, CHPF, CHRNA5, CHRNB1, CHST12, CHST2, CIAO2A, CILK1, CKAP2, CKAP2L, CKB, CKLF, CKS1B, CLDN12, CLIC5, CLNK, CLSTN3, CLYBL, CMC1, CMPK2, CMTM1, CMTM7, CNNM2, CNP, CNPY2,
CNPY4, COA3, COA7, COG4, COG8, COL9A2, COLGALT2, COMMD3, COMMD4, COMTD1, COPG2, COPRS, COQ8A, CORO1B, CORO2A, CORO6, COX18, CPEB3, CPLANE2, CPM, CPNE1, CPNE2, CPNE3, CPNE5, CPNE8,
CPOX, CPPED1, CPSF3, CRAT, CREB3L4, CREBRF, CROT, CRTAM, CRYL1, CRYZ, CSF1, CSF2, CSRP1, CSTPP1, CTDSPL, CTIF, CTNNBIP1, CTSC, CTSD, CTSH, CTSO, CTSS, CTTN, CTTNBP2NL, CUEDC2,
CXCL1, CXCL13, CXCL2, CXCL3, CXCR6, CXXC5, CYB561, CYFIP1, DACT3, DAG1, DALRD3, DAPP1, DBI, DCAF11, DCBLD1, DCTN3, DCXR, DECR2, DENND2D, DENND3, DENND6B, DEPDC1B, DERA, DFFB, DGCR6,
DGCR6L, DGKE, DGLUCY, DHRS13, DHRS4, DHRS4L1, DHRS4L2, DHTKD1, DIS3L, DISP1, DISP2, DIXDC1, DLG3, DLGAP1, DLGAP3, DMTN, DMXL2, DNAAF10, DNAJC18, DNAJC28, DNAJC6, DNASE2, DOCK7, DOK4, DPCD,
DPY19L1, DPYSL2, DRC4, DRC9, DSCC1, DSN1, DTD1, DTD2, DTHD1, DTL, DTNBP1, DTWD2, DTYMK, DUSP19, DUSP23, DUSP29, DUSP3, DUSP6, DUSP7, DYNC2I2, DYNC2LI1, DYNLL1, DYNLT2B, E2F1, E2F7,
EBI3, EBPL, ECH1, ECHS1, ECT2, EDARADD, EEF1AKMT1, EEF1AKMT3, EEF2K, EEF2KMT, EEFSEC, EFCAB11, EFNA3, EGFR, EGLN3, EHHADH, EHMT2, EIF2AK4, EIF4E3, ELAC1, ELOVL1, ELOVL4, ELOVL6, ELP4, EMILIN2,
EML2, ENDOD1, ENG, ENKD1, ENOX2, ENTPD1, ENTREP3, EOMES, EPHA4, EPHX4, EPS8L2, EPSTI1, ERCC2, ERGIC1, ERI2, ESPL1, ESR1, ESYT1, ETFA, ETFB, ETS1, ETV4, ETV5, EVA1B, EVC,
EVI5L, EXD2, EXOC2, EXOSC5, EXT1, F2R, F5, F8, FAABTP, FABP5, FABP5P3, FADS3, FAH, FAM120C, FAM185A, FAM216A, FAM217B, FAM221A, FAM43A, FAM78A, FAM86B1, FAM86B2, FANCE, FANCL, FAR2,
FARS2, FBXL16, FBXL20, FBXO2, FBXO27, FBXO32, FBXO36, FBXO4, FBXO6, FCGRT, FCHO2, FCRL3, FCRL5, FGF9, FGGY, FGR, FH, FIBP, FIG4, FKBP1B, FKBP7, FKBPL, FLI1, FLOT1, FLOT2,
FLYWCH2, FNDC9, FOCAD, FOXN3, FOXP3, FOXP4, FSD1, FSD1L, FSIP1, FSTL3, FTO, FUT8, FUZ, FXYD1, FZD5, G6PC3, GALE, GALK1, GALK2, GALM, GALNT2, GALNT4, GALR2, GAMT, GAS2L1,
GATAD1, GATB, GATD3, GBA1, GBGT1, GBP1, GBP2, GBP3, GBP4, GBP5, GBP7, GCAT, GCDH, GCHFR, GCSAM, GCSH, GDPD1, GFI1, GIMAP4, GIMAP5, GIMAP6, GINS1, GIPC1, GJB2, GJB6,
GLCCI1, GLE1, GLMP, GLRX, GLRX2, GM2A, GMDS, GMNN, GNAO1, GNG10, GNG8, GOLPH3L, GPD1L, GPR171, GPR180, GPR19, GPR84, GPX1, GRAP2, GREM1, GRHPR, GRINA, GRK4, GRK5, GRN,
GSDMD, GSE1, GSTZ1, GTF2H5, GYG1, GYPC, GYS1, GZMA, H1-0, H1-10, H2AC4, H2AC8, HACE1, HADH, HAPLN3, HAUS1, HCAR1, HCAR2, HCAR3, HDAC9, HDDC3, HDGFL2, HEATR3, HEATR5A, HEATR5B,
HEATR6, HEBP1, HECW2, HES6, HIBCH, HILPDA, HINT2, HIP1, HLTF, HMBS, HMGCL, HMGN3, HMGN5, HMMR, HOMER3, HOPX, HOXB4, HPDL, HPGD, HPS3, HRH2, HS1BP3, HSD17B1, HSD17B4, HSDL2,
HSF5, HSPB1, HTT, HVCN1, HYAL2, HYCC1, HYLS1, ICA1, ICAM1, ICMT, ID2, IDH1, IDH2, IFI27, IFI27L1, IFI27L2, IFI30, IFI35, IFI44L, IFIT2, IFITM1, IFITM2, IFITM3, IFNLR1, IFT140,
IFT38, IFT43, IFT81, IFTAP, IKBKE, IKZF3, IKZF4, IL12RB2, IL15, IL15RA, IL17A, IL18R1, IL18RAP, IL1R1, IL1R2, IL2, IL23R, IL2RB, IL4I1, IL7, IMPACT, INKA1, INKA2, INPP1, INPP4B,
INPP5D, INPP5F, INSR, INVS, IQCH, IQCK, IRAG2, IRAK1BP1, IRF2, IRF4, IRF5, IRF8, IRF9, IRS1, ISG15, ITFG1, ITGA1, ITGB2, ITGB3, ITGB7, ITM2C, ITPK1, ITPRIPL2, ITSN1, IVD,
JAK2, JAKMIP2, JAML, JAZF1, JOSD2, KAT2B, KATNAL1, KATNB1, KBTBD3, KBTBD7, KCNN4, KCNQ5, KDM4D, KDM4E, KDM4F, KDSR, KHK, KIAA0040, KIAA1671, KIF18A, KIF23, KIF5A, KIFBP, KL, KLC3,
KLHDC7B, KLHL22, KLHL8, KLRG1, KSR1, KYAT3, L2HGDH, LACTB, LACTB2, LAG3, LAIR1, LAIR2, LAMB3, LAMTOR2, LBH, LDAF1, LDAH, LDOC1, LENG9, LEPR, LEPROT, LGALS1, LGALS3, LGALS3BP, LGALS9,
LGALS9B, LGALS9C, LHFPL6, LHPP, LIF, LIMK1, LIN52, LIPA, LIPE, LLGL1, LMAN1, LNP1, LNPK, LPCAT1, LPCAT4, LRP5, LRRC28, LRRC45, LRRC61, LRRCC1, LRRN3, LSP1, LSS, LTA4H, LTBP1,
LXN, LY6E, LYL1, LYPLA1, LZTS1, LZTS2, MACROD1, MAD2L1, MAD2L2, MAF, MAGI2, MAGI3, MAGIX, MAN1A1, MAN1C1, MANBA, MAP10, MAP3K12, MAP3K20, MAP3K3, MAP3K5, MAP3K7CL, MAP3K8, MAP4, MAP4K1,
MAPRE3, MAST2, MAT2B, MBNL2, MBOAT1, MBOAT2, MCC, MCCC1, MCF2L, MCM10, MCM2, MCOLN2, MCRIP2, MCTP2, MDFIC, MDH2, MEAK7, MELK, MEN1, MEOX1, MERTK, METRN, METTL15, METTL15P1, METTL26,
MGMT, MGST1, MGST2, MICOS13, MIEF2, MIIP, MINDY1, MINDY2, MIPEP, MIS18A, MKI67, MKS1, MMACHC, MMD, MNDA, MOCS1, MON1A, MORN4, MOSPD3, MPC1, MPG, MPND, MPP1, MPP7, MPST,
MPV17L2, MPZL1, MRAS, MREG, MRPL24, MRPL34, MRPL40, MRPS34, MRPS6, MRS2, MSI2, MSRA, MSRB1, MSRB2, MT1X, MT2A, MTCH2, MTCL3, MTFMT, MTHFD1, MTMR4, MTUS1, MVB12A, MVB12B, MVP,
MXD4, MYB, MYBL1, MYL6B, MYO18A, MYO6, MYOF, MYPOP, NAA10, NAA38, NAAA, NAALADL1, NABP2, NACC2, NADK2, NAGA, NAGLU, NAGS, NAP1L3, NAT14, NATD1, NBN, NCALD, NCAPD3, NCAPG,
NCAPH, NCEH1, NDRG3, NDST1, NDUFA7, NDUFB10, NDUFB5, NDUFB7, NDUFS8, NDUFV1, NECAB3, NEDD8, NEFH, NEFL, NEK11, NEK6, NEO1, NFE2L3, NFIA, NFIL3, NFU1, NHERF1, NHLRC1, NHLRC3, NHS,
NHSL3, NIBAN2, NICN1, NIPAL2, NIPAL3, NIPSNAP1, NIT2, NLRC5, NLRX1, NME1-NME2, NME2, NME2P1, NME3, NMNAT1, NMRAL1, NOD2, NOS3, NPC2, NPHP1, NPRL2, NPTX1, NPTXR, NR1H3, NR2F6, NRP1,
NRROS, NRSN2, NT5C, NT5DC1, NTPCR, NTRK1, NUB1, NUBP2, NUCB1, NUDT12, NUDT16, NUDT18, NUDT19, NUDT7, NUDT8, NUF2, NUGGC, NUP37, OAF, OAS1, OAS2, OASL, OCEL1, OCSTAMP, OGG1,
ORAI1, ORAI3, ORMDL3, OSBPL1A, OSGEPL1, OSM, OTUB2, OTUD7B, OXCT1, P2RX4, P2RX7, P2RY14, P3H4, PACS1, PAFAH1B3, PALB2, PANK1, PAPSS1, PAQR4, PAQR7, PARD6A, PARP10, PARP14, PARP3, PARP4,
PARP9, PARPBP, PARS2, PARVB, PAWR, PAX6, PC, PCBD1, PCBP4, PCCA, PCCB, PCSK1N, PCTP, PCYOX1, PDCD1LG2, PDE4A, PDE6D, PDE9A, PDIK1L, PDK2, PDSS2, PDXP, PDZD11, PEBP1, PEMT,
PEPD, PEX7, PFKFB4, PFKL, PFKM, PGAM1, PGAM4, PGLS, PGM1, PGM2L1, PGPEP1, PHETA1, PHETA2, PHF21A, PHKA1, PHKB, PHLPP1, PHPT1, PI4K2B, PIAS3, PIGN, PIGX, PIK3C2B, PIK3R2, PIK3R3,
PIK3R5, PIM2, PIP4K2B, PIP4P2, PIP5K1B, PKD2, PKN3, PLA2G4C, PLAT, PLD3, PLEK, PLEKHG1, PLEKHN1, PLGRKT, PLIN3, PLOD1, PLPP6, PLS1, PLSCR1, PLXNC1, PMS1, PMVK, PNPO, POC1A, POC1B,
POC1B-GALNT4, PODXL2, POFUT1, POFUT3, POGLUT2, POGLUT3, POLE2, POLR3B, POLR3GL, POLR3K, PORCN, PPA2, PPARA, PPM1K, PPOX, PPP1R3D, PPP2R2B, PPT2, PRADC1, PRAG1, PRCP, PRDX2, PRDX3, PRG4, PRICKLE3,
PRICKLE4, PRIM1, PRKCA, PRMT1, PRMT7, PROCR, PRPSAP1, PRR12, PRR19, PRRT1, PRRT3, PRXL2A, PSEN2, PSG1, PSG3, PSG4, PSG6, PSG7, PSG8, PSG9, PSKH1, PSMA8, PSMB10, PSMB8, PSMB9,
PSME1, PSME2, PSMG1, PSTPIP1, PTCD2, PTCH1, PTGER2, PTMS, PTPA, PTPN12, PTPN13, PTPN18, PTPRM, PUDP, PXDC1, PXMP2, PYCARD, PYCR3, PYHIN1, QDPR, QPRT, R3HDM1, RAB11FIP1, RAB11FIP5, RAB13,
RAB23, RAB27A, RAB27B, RAB30, RAB38, RAB3A, RAB3D, RAB40A, RAB40AL, RAB40B, RACGAP1, RAD51AP1, RALB, RAP1GDS1, RAPGEF3, RASGRP3, RASGRP4, RBBP9, RBFA, RBMS3, RCN2, RCSD1, RDX, REEP2, REEP5,
RENBP, REX1BD, RFLNB, RGS14, RGS3, RGS9, RHBDF2, RHOBTB2, RHOC, RHOU, RIGI, RILPL2, RIMOC1, RIN1, RIN3, RIPK2, RIPOR2, RITA1, RMDN1, RMI2, RNASEH2A, RND1, RND2, RNF122, RNF130,
RNF135, RNF144B, RNF170, RNPEP, ROGDI, RPA3, RPH3AL, RPS6KA1, RPS6KA4, RPS6KA5, RPUSD3, RRAS, RRBP1, RRM2, RSAD2, RSU1, RTL8A, RTL8B, RTL8C, RTN3, RTN4RL1, RTP4, RUMY1, RUMY2, RUMY3,
RUMY4, RUSC1, RWDD2B, RYR1, S100A6, S100PBP, S1PR5, SALL2, SAMD14, SAMD9L, SAMHD1, SAP30, SAPCD2, SARM1, SAXO6, SCAMP5, SCARB1, SCARF1, SCCPDH, SCFD2, SCO2, SCOC, SDCCAG8, SDHAF3, SDHAF4,
SECTM1, SELL, SELP, SELPLG, SEMA4B, SENP8, SEPSECS, SERAC1, SERGEF, SERPINH1, SETBP1, SH2D1A, SH2D3C, SH3BGR, SH3BGRL, SH3BP1, SHC4, SHCBP1, SHLD1, SHMT1, SHPK, SIAE, SIPA1L2, SIPA1L3, SIRT4,
SIT1, SKA2, SKAP2, SLA, SLAIN1, SLAMF1, SLAMF6, SLAMF7, SLAMF8, SLC12A9, SLC16A11, SLC16A7, SLC17A9, SLC22A15, SLC22A4, SLC25A10, SLC25A11, SLC25A12, SLC25A22, SLC25A23, SLC25A24, SLC25A42, SLC25A43, SLC26A6, SLC27A1,
SLC27A2, SLC27A4, SLC29A3, SLC2A1, SLC2A13, SLC2A8, SLC30A4, SLC33A2, SLC35D2, SLC35D4, SLC37A4, SLC38A5, SLC39A11, SLC43A2, SLC44A1, SLC46A1, SLC4A10, SLC50A1, SLC5A3, SLC66A1, SLC66A3, SLC9A7, SLFN11, SLFN13, SLX4IP,
SMC2, SMCO4, SMIM29, SMUG1, SMYD3, SNAP23, SNAPC3, SNRNP25, SNX14, SNX17, SNX24, SNX33, SOCS1, SOCS2, SOCS3, SOD2, SORBS1, SORD, SOX12, SPA17, SPATA33, SPATA6, SPATC1L, SPATS2L, SPECC1,
SPHK2, SPIDR, SPIN4, SPINDOC, SPINK1, SPIRE1, SPRY1, SPRYD7, SPTSSA, SQOR, SRD5A1, SRD5A3, SSBP2, SSBP3, SSBP4, SSTR2, ST3GAL4, ST6GAL1, ST6GALNAC2, STAMBPL1, STAP2, STARD8, STAT1, STAT2, STAT5A,
STIMATE, STING1, STK3, STK39, STMN1, STMN3, STN1, STOM, STOML1, STRIP2, STX7, STX8, STYXL1, SUCLG2, SUFU, SUMF2, SV2A, SYNE3, SYNPO2, SYP, SYT11, TAB1, TAGAP, TAGLN2, TAP1,
TASL, TAX1BP3, TBC1D24, TBC1D8B, TBCB, TBKBP1, TBX21, TCAF1, TCAF2, TCAF2C, TCAIM, TCEAL1, TCEAL8, TCEANC2, TCF19, TDRD3, TEAD3, TEC, TECPR2, TESC, TESK2, TEX264, TFAP4, TFB1M, TFDP2,
TFPT, TGM2, THAP11, THEM6, THEMIS2, THNSL1, THOC3, THRA, TIAM2, TIFA, TIGD5, TIMELESS, TIMMDC1, TIPE2, TJP2, TK1, TK2, TKFC, TLCD1, TMCC2, TMCO4, TMED8, TMEM101, TMEM106C, TMEM107,
TMEM109, TMEM120A, TMEM121, TMEM134, TMEM141, TMEM14A, TMEM14B, TMEM14C, TMEM14DP, TMEM14EP, TMEM192, TMEM204, TMEM216, TMEM231, TMEM25, TMEM256, TMEM273, TMEM44, TMEM51, TMEM53, TMEM87B, TMEM9, TMEM97, TMSB10, TMTC2,
TMTC4, TNFAIP8, TNFRSF11A, TNFRSF4, TNFRSF8, TNFRSF9, TNFSF10, TNFSF12, TNFSF12-TNFSF13, TNFSF13B, TNFSF15, TOGARAM2, TONSL, TOR2A, TOR3A, TOR4A, TOX, TP53INP1, TPCN1, TPK1, TPM1, TPRG1, TPRN, TRAF3IP3, TRAFD1,
TRAPPC1, TRAPPC6A, TRERF1, TRIM14, TRIM25, TRIM35, TRIM46, TRIM47, TRIM65, TRIM69, TRIQK, TRMT1L, TRO, TRPT1, TSEN54, TSHR, TSPAN17, TSPAN3, TSPAN4, TSPAN5, TSPAN9, TSPO, TTC13, TTC38, TTC7A,
TTC8, TTK, TTLL1, TTLL11, TTLL12, TUBB, TUBG1, TWIST1, TXLNB, TXNDC16, TYMP, TYMS, UAP1L1, UBA7, UBE2C, UBE2F, UBE2L6, UBE2T, UBL4A, UBL7, UCK2, UEVLD, UHRF1, UNC13B, UNC13D,
UNC93B1, UNG, UQCC2, UROD, UROS, USP13, USP18, USP41P, USP46, USP49, USP5, USP51, UST, VAMP5, VANGL1, VAT1, VAV3, VCL, VGLL4, VIPAS39, VMA22, VOPP1, VPS26B, VSIG10, VSIR,
VWA5A, VWA8, WARS1, WAS, WASHC3, WDFY1, WDFY2, WDR54, WDSUB1, WDTC1, WFS1, WIPI1, WWC1, WWTR1, XAF1, XPO1, XYLB, XYLT2, YIF1B, ZBTB12, ZBTB16, ZBTB47, ZC4H2, ZDHHC12, ZDHHC14,
ZDHHC21, ZDHHC24, ZEB2, ZFHX2, ZFP64, ZFTA, ZFYVE28, ZHX3, ZMAT5, ZMYM3, ZMYND8, ZNF124, ZNF136, ZNF174, ZNF358, ZNF362, ZNF395, ZNF467, ZNF493, ZNF600, ZNF670, ZNF768, ZNF775, ZNRF1, ZRANB3,
ZSCAN2, ZSCAN20, ZSWIM5, ZWINT, ZYG11B

Set: PMC4596691-pone.0140049.s006.xlsx-PMA DE genes-Up-regulated
Study: PMC4596691
